HP_SHORTENING_OF_ALL_DISTAL_PHALANGES_OF_THE_FINGERS
Homo sapiens, MSigDB 2026.2.Hs, Human Phenotype Ontology

Shortening of all distal phalanges of the fingers. Hypoplasia of all of the distal phalanx of finger. [https://orcid.org/0000-0002-0736-9199]

Exact source: HP:0006118

Members (16):
ALG6, BRF1, GGCX, GLI3, MGP, PGAP2, PGAP3, PHF6, PIGL, PIGO, PIGV, PIGW, PIGY, POR, VKORC1, VPS35L
